# histone H3Y41 kinase activity

Organism: Bos taurus
Source: Gene Ontology annotations
Aspect: molecular function
Evidence codes: IEA electronic annotation

Catalysis of the reaction: histone H3-tyrosine (position 41) + ATP = histone H3-phosphotyrosine (position 41) + ADP. This reaction is the addition of a phosphate group to the tyrosine residue at position 41 of histone H3.

Genes annotated directly (1):
- JAK2 (Janus kinase 2): enables, IEA

Identifier: GO:0035401
Synonyms: histone H3-Y41 kinase activity; histone kinase activity (H3-Y41 specific); histone tyrosine kinase activity (H3-Y41 specific); histone-tyrosine kinase activity (H3-Y41 specific)
Parent terms: is a protein tyrosine kinase activity; is a histone H3 kinase activity
